Set: arpc5
Species: Homo sapiens
Database: Harmonizome dataset GeneRIF Biological Term Annotations
Description: actin related protein 2/3 complex, subunit 5, 16kDa. This gene encodes one of seven subunits of the human Arp2/3 protein complex. The Arp2/3 protein complex has been implicated in the control of actin polymerization in cells and has been conserved through evolution. The exact role of the protein encoded by this gene, the p16 subunit, has yet to be determined. Alternatively spliced transcript variants encoding different isoforms have been observed for this gene. [provided by RefSeq, Jul 2012] (NCBI Entrez Gene Database, 10092)
Set type: biological term
Association: gene-biological term associations from literature-supported statements describing functions of genes
Measurement: association by literature curation

Genes (2):
- MIR133A1 (microRNA 133a-1)
- ARPC5 (actin related protein 2/3 complex subunit 5)
